Organism: Homo sapiens
Source: DSigDB
Evidence: kinase inhibitor profiling, Roche panel

Targets (3):
- CLK4 (CDC like kinase 4): Ki 1.58489 nM
- MAP4K2 (mitogen-activated protein kinase kinase kinase kinase 2): Ki 12.5893 nM
- MAP2K1 (mitogen-activated protein kinase kinase 1): Ki 10.0 nM

Compound: Kinome_762
